RNA polymerase II core complex assembly
Saccharomyces cerevisiae S288C, Gene Ontology annotations

The aggregation, arrangement and bonding together of a set of components to form the eukaryotic RNA polymerase II core complex.

Identifier: GO:1990114
Synonyms: DNA-directed RNA polymerase II, core complex assembly
Parent terms: is a protein-containing complex assembly
Aspect: biological process
Evidence codes: IBA biological aspect of ancestor; IMP mutant phenotype

Genes annotated directly (2):
- BUD27 (prefoldin-like protein): involved in, IMP PMID:23459708; IBA
- GIM5 (Gim5p): involved in, IBA
